# EPHA4

Organism: Homo sapiens
Source: Harmonizome dataset PhosphoSitePlus Substrates of Kinases
Set type: kinase
Association: substrate-kinase associations from low-throughput or high-throughput phosphoproteomics data
Measurement: association by data aggregation

EPH receptor A4. This gene belongs to the ephrin receptor subfamily of the protein-tyrosine kinase family. EPH and EPH-related receptors have been implicated in mediating developmental events, particularly in the nervous system. Receptors in the EPH subfamily typically have a single kinase domain and an extracellular region containing a Cys-rich domain and 2 fibronectin type III repeats. The ephrin receptors are divided into 2 groups based on the similarity of their extracellular domain sequences and their affinities for binding ephrin-A and ephrin-B ligands. Multiple transcript variants encoding different isoforms have been found for this gene. [provided by RefSeq, Jan 2015] (NCBI Entrez Gene Database, 2043)

Genes (2):
EPHA4, NGEF

Link: http://www.ncbi.nlm.nih.gov/gene/2043
